Organism: Homo sapiens
Source: ChEA3 tissue library, fibroblast
Content: genes co-expressed with the factor in samples of this tissue

Co-expressed genes (300):
CCDC59, CNTD1, CWF19L2, ZNF385C, RPL35A, EIF2S2, RP11-345J4.5, BOLA2, TAX1BP1, RPL7, GGNBP2, EIF2S2P4, MRPL51, CCDC174, EME1, SMC3, RP11-449H3.3, DDTL, RPL17-C18orf32, THOC2, NDUFA6, RABEPK, NSL1, RP11-745O10.4, UQCC2,
RRP15, CIMIP2A, KB-1027C11.4, SNRNP35, GS1-393G12.13, EIF5B, MXD3, CCDC34, RPF2, UPF3AP3, LSMEM2, SAR1A, RP11-54D18.4, DHRS7B, ATP6V1C2, CWC15, RRAGC, CHCHD1, RPL12P19, FKBP1C, LYAR, CD72, DSN1, ACOT13, THOC7,
ATP6V0E1, FAM149B1, PLTP, DLEC1, AGBL5, RTRAF, AC141586.5, PIPSL, DEGS2, FAM204A, RP1-37E16.12, CAPN12, UTP11, HOXC9, EMG1, SRPK2P1, SRP72, NR1I3, RPLP1, TREX2, PAK1IP1, SMC6, CMC2, SLC5A2, FSCN3,
PRPF40A, POLD3, NDUFAF2, GINS3, DOC2A, RP11-47I22.4, CDC6, TMA16, CENATAC, NSA2, CEP57, FAM110A, RP11-468E2.4, RPL5, PRICKLE4, KIF9, ARPC5L, ESF1, ARL14EP, PSMC2, MT-ND6, NDUFA1, RP11-432F4.2, QTGAL, DAQB-143M3.10,
RIOK1, ATP5MG, CIDEB, RAD50, RPS26, SPINK9, MTND6P4, B3GNT4, ATP5F1E, SUPT3H, CCDC74BP1, BAZ1A, H3-3B, PHYKPL, MRPS16, KMT2E, SEC62, CMTM7, MTND6P3, AL928654.7, PURA, SSR1, CXCR5, MOCS2, CCDC25,
SMDT1, RP11-341D18.2, CATSPERH, SKA2, NUDCD2, PSMC6, ITFG2, FRA10AC1, GTF2F2, CPAP, TAF1B, ZMYM6, C1orf52, GPHRA, FRG1CP, CISD1, CCDC18, TMEM184A, FUNDC2, EIF2S2P2, MARCHF6, THUMPD3, KIAA1586, CLEC2B, PTCD1,
FARSB, LSM12, NEMF, BRICD5, BRK1, VPS35, PDCD10, RP11-315D16.2, RPL23AP95, GPR62, UPF3B, DALRD3, ABHD5, TMEM79, DNAJC21, MTDH, RPL5P22, PHAF1, MESD, GOLGA4, DIMT1, PLP2, MED6, RBIS, SNRPD1,
CCDC107, NOL8, CHURC1-FNTB, KRABD4, RP11-778D9.4, SASS6, NDUFAF3, ARG2, CSNK1A1, PSMD7, PSMG4, RNF39, ERGIC2, EAPP, HSPE1P2, SRI, SRPRB, RO60, PPT2-EGFL8, PRELID3B, FRG1BP, LEPROTL1, IAH1, P2RX5-TAX1BP3, CIBAR1,
RAP2B, DYNC1I2, CWC27, RP11-9D8.1, FRG1, PLD4, ANKRD36, NDUFA9, EEF1E1, TMEM14A, RPL3P8, KGD4, SMC4, HPF1, MRNIP, ARL13B, BICC1, EIF2S3, MAP7D3, SEC22B, CEBPZ, LSM6, WDR83, TMEM87A, TMEM242,
ORMDL2, C14orf119, SPAG16, RPL36AL, TOR1AIP2, INIP, POLR1G, LUC7L3, PAFAH1B2, ROCK2, RPP30, RNASEH2C, DNAJC3, TYW3, NUTF2, SLIRP, TREH, MORF4L1, RFC1, RPL13AP6, MNS1, SMIM26, C1D, ACOT9, NUDT5,
AD000671.6, PPP2R5C, MTCO2P12, XAGE5, MTIF2, COMMD1, LRRCC1, ERG28, RDX, ALG5, HLA-DPB1, VAPA, RAB24, NOL7, C6orf62, CHMP2B, RPL12P1, GALT, IFT25, MTND1P2, ACSBG1, FAM161A, HEBP2, LMO4, TRNAU1AP,
HYPK, IL18BP, SCNM1, RPF1, TMEM53, TAF13, SLC39A4, RP11-159H20.3, TIMM9, RNASEK-C17orf49, ATP2A1, MRPL20, ISY1, HUS1, CTC-487M23.8, LRRC69, CAPZA1, COX19, VPS36, TMEM138, CTC-359D24.3, RNF216P1, NCAPG, SPCS2, SNRPG

Transcription factor: MBD4 (methyl-CpG binding domain 4, DNA glycosylase)
